Tazarotene-Down Sars-Cov-2-S3-4
Homo sapiens, Enrichr library Enrichr Users Contributed Lists 2020

Set type: gene lists contributed by users
Resource: https://maayanlab.cloud/Enrichr

Up-regulated or higher (44):
ARHGEF28, CCL20, CMPK2, CXCL1, CXCL2, CXCL3, DDX60, DEPDC7, DTX3L, EDN1, EPSTI1, IFI35, IFI44, IFI44L, IFIT1, IFIT1B, IFIT3, IRF7, ISG15, KDM6A, MNDA, MX1, MX2, NUAK1, OAS1,
OAS2, OAS3, PARP12, PARP9, PLAT, PNPT1, PYHIN1, RSAD2, SAMD9L, SP110, STAT1, THBS1, TNF, TP53INP2, TYMP, USP18, USP41P, XAF1, ZNFX1
